# zona limitans intrathalamica

Organism: Mus musculus
Source: Alliance of Genome Resources curated wild-type expression
Aspect: anatomical structure

Genes expressed here (36):
- Ascl1 (achaete-scute family bHLH transcription factor 1): (TS20, RNA in situ) PMID:20058311; (TS21, RNA in situ) PMID:10101124
- Axin2 (axin 2): (TS20, RNA in situ) PMID:28219675
- Barhl2 (BarH like homeobox 2): (TS21, RNA in situ) PMID:27887593; (TS20, RNA in situ) PMID:21192082; 1 more
- Cdh11 (cadherin 11): (TS21, RNA in situ) PMID:8853994; (TS20, RNA in situ) PMID:8853994; 1 more
- Dab1 (disabled 1): (TS24, immunohistochemistry) PMID:12586425
- Dcc (DCC netrin 1 receptor): (TS22, RNA in situ) PMID:10908620
- Ddc (dopa decarboxylase): (TS20, RNA in situ) PMID:21192082
- Dlx1 (distal-less homeobox 1): (TS22, RNA in situ) PMID:9347917
- Ebf1 (early B cell factor 1): (TS21, RNA in situ) PMID:9389446
- Ebf2 (early B cell factor 2): (TS21, RNA in situ) PMID:9389446
- Ebf3 (early B cell factor 3): (TS20, RNA in situ) PMID:9389446; (TS21, RNA in situ) PMID:9389446
- Ezr (ezrin): (TS20, RNA in situ) PMID:15465499
- Foxd2 (forkhead box D2): (TS20, RNA in situ) PMID:9510020
- Lhx1 (LIM homeobox protein 1): (TS20, RNA in situ) PMID:11306624; (TS20, RNA in situ) PMID:11567052; 3 more
- Lhx5 (LIM homeobox protein 5): (TS20, RNA in situ) PMID:11567052; (TS20, RNA in situ) PMID:11306624; 3 more
- Lrp8 (low density lipoprotein receptor-related protein 8, apolipoprotein e receptor): (TS24, immunohistochemistry) PMID:12586425
- Meis2 (Meis homeobox 2): (TS22, RNA in situ) PMID:9337138
- Nav2 (neuron navigator 2): (TS20, RNA in situ) PMID:32081718
- Neurog1 (neurogenin 1): (TS20, RNA in situ) PMID:28219675
- Neurog2 (neurogenin 2): (TS20, RNA in situ) PMID:28219675; (TS20, RNA in situ) PMID:20058311; 2 more
- Nkx2-9 (NK2 homeobox 9): (TS20, RNA in situ) PMID:34884468
- Olig3 (oligodendrocyte transcription factor 3): (TS20, RNA in situ) PMID:28219675
- Otx1 (orthodenticle homeobox 1): (TS20, RNA in situ) PMID:8101484
- Pax6 (paired box 6): (TS22, RNA in situ) PMID:11306624; (TS24, RNA in situ) PMID:11306624
- Pitx2 (paired-like homeodomain transcription factor 2): (TS22, RNA in situ) PMID:14975719; (TS24, RNA in situ) PMID:9026314
- Plp1 (proteolipid protein (myelin) 1): (TS20, RNA in situ) PMID:7869079
- Ptch1 (patched 1): (TS20, RNA in situ) PMID:22371696
- Reln (reelin): (TS24, RNA in situ) PMID:12586425
- Shh (sonic hedgehog signaling molecule): (TS21, RNA in situ) PMID:11060242; (TS20, RNA in situ) PMID:39579767; 8 more
- Sim1 (single-minded family bHLH transcription factor 1): (TS24, RNA in situ) PMID:8812055; (TS20, RNA in situ) PMID:10837894; 1 more
- Sim2 (single-minded family bHLH transcription factor 2): (TS20, RNA in situ) PMID:10837894; (TS24, RNA in situ) PMID:8812055
- Tal1 (T cell acute lymphocytic leukemia 1): (TS21, RNA in situ) PMID:9931488
- Tal2 (T cell acute lymphocytic leukemia 2): (TS21, RNA in situ) PMID:9931488
- Vldlr (very low density lipoprotein receptor): (TS24, immunohistochemistry) PMID:12586425
- Wnt3a (WNT family member 3A): (TS20, RNA in situ) PMID:28219675
- Zbtb16 (zinc finger and BTB domain containing 16): (TS23, RNA in situ) PMID:7623123; (TS21, RNA in situ) PMID:7623123

Identifier: EMAPA:36604
Parent terms: part of diencephalon
